GOBP_CMP_N_ACETYLNEURAMINATE_METABOLIC_PROCESS
Homo sapiens, MSigDB 2026.2.Hs, GO biological process

CMP-N-acetylneuraminate metabolic process

Exact source: GO:0046381

Members (5):
CMAHP, CMAS, GNE, NANP, NANS
